Organism: Homo sapiens
Source: DisGeNET, all sources
Class: Disease or Syndrome

Score 0.3 or more (3):
CXCL10 CXCL9 CXCL11

Score 0.1 to 0.3 (2):
- CSF2 (colony stimulating factor 2)
- NOS2 (nitric oxide synthase 2)

Score below 0.1, mostly text-mined (117):
- NGF (nerve growth factor)
- IL6 (interleukin 6)
- TNF (tumor necrosis factor)
- UPK3A (uroplakin 3A)
- VEGFA (vascular endothelial growth factor A)
- EGF (epidermal growth factor)
- IL4 (interleukin 4)
- TAC1 (tachykinin precursor 1)
- TP53 (tumor protein p53)
- FZD8 (frizzled class receptor 8)
- ASIC1 (acid sensing ion channel subunit 1)
- ADCYAP1 (adenylate cyclase activating polypeptide 1)
- ADCYAP1R1 (ADCYAP receptor type I)
- ADRA1D (adrenoceptor alpha 1D)
- ADRB2 (adrenoceptor beta 2)
- ADRB3 (adrenoceptor beta 3)
- AKT1 (AKT serine/threonine kinase 1)
- AOAH (acyloxyacyl hydrolase)
- CCND1 (cyclin D1)
- BCL2 (BCL2 apoptosis regulator)
- CXCR5 (C-X-C motif chemokine receptor 5)
- CAMP (cathelicidin antimicrobial peptide)
- MS4A1 (membrane spanning 4-domains A1)
- CDKN1A (cyclin dependent kinase inhibitor 1A)
- CDKN3 (cyclin dependent kinase inhibitor 3)
- KLF6 (KLF transcription factor 6)
- CRH (corticotropin releasing hormone)
- CTNNB1 (catenin beta 1)
- DCN (decorin)
- DPP4 (dipeptidyl peptidase 4)
- HBEGF (heparin binding EGF like growth factor)
- DUSP2 (dual specificity phosphatase 2)
- ELAVL2 (ELAV like RNA binding protein 2)
- ELAVL3 (ELAV like RNA binding protein 3)
- ESR2 (estrogen receptor 2)
- FGF10 (fibroblast growth factor 10)
- CXCR3 (C-X-C motif chemokine receptor 3)
- LPAR4 (lysophosphatidic acid receptor 4)
- CXCL1 (C-X-C motif chemokine ligand 1)
- GSK3B (glycogen synthase kinase 3 beta)
- IFNG (interferon gamma)
- IL1B (interleukin 1 beta)
- IL4R (interleukin 4 receptor)
- CXCL8 (C-X-C motif chemokine ligand 8)
- INPP5D (inositol polyphosphate-5-phosphatase D)
- KCNQ1 (potassium voltage-gated channel subfamily Q member 1)
- MIF (macrophage migration inhibitory factor)
- MT-CO2 (mitochondrially encoded cytochrome c oxidase II)
- NAP1L1 (nucleosome assembly protein 1 like 1)
- NPPB (natriuretic peptide B)
- SERPINB2 (serpin family B member 2)
- PECAM1 (platelet and endothelial cell adhesion molecule 1)
- PIK3CA (phosphatidylinositol-4,5-bisphosphate 3-kinase catalytic subunit alpha)
- PIK3CB (phosphatidylinositol-4,5-bisphosphate 3-kinase catalytic subunit beta)
- PIK3CD (phosphatidylinositol-4,5-bisphosphate 3-kinase catalytic subunit delta)
- PIK3CG (phosphatidylinositol-4,5-bisphosphate 3-kinase catalytic subunit gamma)
- PLA2G1B (phospholipase A2 group IB)
- PLA2G2A (phospholipase A2 group IIA)
- POLR2E (RNA polymerase II, I and III subunit E)
- POMC (proopiomelanocortin)
- PPARG (peroxisome proliferator activated receptor gamma)
- MAPK8 (mitogen-activated protein kinase 8)
- PTGS2 (prostaglandin-endoperoxide synthase 2)
- SCN9A (sodium voltage-gated channel alpha subunit 9)
- CCL22 (C-C motif chemokine ligand 22)
- SHBG (sex hormone binding globulin)
- SNAI2 (snail family transcriptional repressor 2)
- SMARCC2 (SWI/SNF related BAF chromatin remodeling complex subunit C2)
- TNFAIP6 (TNF alpha induced protein 6)
- TRPM2 (transient receptor potential cation channel subfamily M member 2)
- TYRP1 (tyrosinase related protein 1)
- UMOD (uromodulin)
- VIM (vimentin)
- WNT11 (Wnt family member 11)
- YWHAZ (tyrosine 3-monooxygenase/tryptophan 5-monooxygenase activation protein zeta)
- PLA2G6 (phospholipase A2 group VI)
- MKNK1 (MAPK interacting serine/threonine kinase 1)
- PSMG1 (proteasome assembly chaperone 1)
- URI1 (URI1 prefoldin like chaperone)
- TNFSF14 (TNF superfamily member 14)
- NRP2 (neuropilin 2)
- NRP1 (neuropilin 1)
- SELENBP1 (selenium binding protein 1)
- CLDN2 (claudin 2)
- IL32 (interleukin 32)
- MSC (musculin)
- TBPL1 (TATA-box binding protein like 1)
- MFN2 (mitofusin 2)
- OPTN (optineurin)
- IKZF1 (IKAROS family zinc finger 1)
- P3H4 (prolyl 3-hydroxylase family member 4 (inactive))
- UPK1A (uroplakin 1A)
- MGLL (monoglyceride lipase)
- TPSD1 (tryptase delta 1)
- CD274 (CD274 molecule)
- MDFIC (MyoD family inhibitor domain containing)
- MZB1 (marginal zone B and B1 cell specific protein)
- TLR7 (toll like receptor 7)
- TRPV2 (transient receptor potential cation channel subfamily V member 2)
- KRT20 (keratin 20)
- SMOX (spermine oxidase)
- CCHCR1 (coiled-coil alpha-helical rod protein 1)
- DLL4 (delta like canonical Notch ligand 4)
- SLC12A9 (solute carrier family 12 member 9)
- MAP1LC3A (microtubule associated protein 1 light chain 3 alpha)
- UBE3B (ubiquitin protein ligase E3B)
- IL33 (interleukin 33)
- PRRT2 (proline rich transmembrane protein 2)
- PLB1 (phospholipase B1)
- BTBD8 (BTB domain containing 8)
- FFAR4 (free fatty acid receptor 4)
- MIR132 (microRNA 132)
- MIR139 (microRNA 139)
- MIR214 (microRNA 214)
- MIR320A (microRNA 320a)
- MIR320E (microRNA 320e)
- MTCO2P12 (MT-CO2 pseudogene 12)

Disease: Interstitial Cystitis
UMLS: C0282488
